# pheromone binding

Organism: Mus musculus
Source: Gene Ontology annotations
Aspect: molecular function
Evidence codes: IBA biological aspect of ancestor; IDA direct assay; ISS sequence or structural similarity

Binding to a pheromone, a substance, or characteristic mixture of substances, that is secreted and released by an organism and detected by a second organism of the same or a closely related species, in which it causes a specific reaction, such as a definite behavioral reaction or a developmental process.

Genes annotated directly (84):
- Vmn1r227 (vomeronasal 1 receptor 227): enables, IBA; ISS PMID:11802169
- Vmn1r38 (vomeronasal 1 receptor 38): enables, IBA; ISS PMID:11802169
- Vmn1r228 (vomeronasal 1 receptor 228): enables, IBA; ISS PMID:11802169
- Vmn1r188 (vomeronasal 1 receptor 188): enables, IBA; ISS PMID:11802169
- Vmn1r197 (vomeronasal 1 receptor 197): enables, IBA; ISS PMID:11802169
- Vmn1r220 (vomeronasal 1 receptor 220): enables, IBA; ISS PMID:11802169
- Vmn1r76 (vomeronasal 1 receptor 76): enables, IBA; ISS PMID:11802169
- Vmn1r199 (vomeronasal 1 receptor 199): enables, IBA; ISS PMID:11802169
- Mup1 (major urinary protein 1): enables, IDA PMID:11316880; IDA PMID:21205906
- Vmn1r32 (vomeronasal 1 receptor 32): enables, IBA; ISS PMID:11802169
- Vmn1r7 (vomeronasal 1 receptor 7): enables, IBA; ISS PMID:11802169
- Vmn1r192 (vomeronasal 1 receptor 192): enables, IBA; ISS PMID:11802169
- Vmn1r16 (vomeronasal 1 receptor 16): enables, IBA; ISS PMID:11802169
- Vmn1r37 (vomeronasal 1 receptor 37): enables, IBA; ISS PMID:11802169
- Vmn1r208 (vomeronasal 1 receptor 208): enables, IBA; ISS PMID:11802169
- Vmn1r9 (vomeronasal 1 receptor 9): enables, ISS PMID:11802169
- Vmn1r200 (vomeronasal 1 receptor 200): enables, IBA; ISS PMID:11802169
- Vmn1r8 (vomeronasal 1 receptor 8): enables, IBA; ISS PMID:11802169
- Vmn1r185 (vomeronasal 1 receptor 185): enables, IBA; ISS PMID:11802169
- Vmn1r189 (vomeronasal 1 receptor 189): enables, IBA; ISS PMID:11802169
- Vmn1r205 (vomeronasal 1 receptor 205): enables, IBA; ISS PMID:11802169
- Vmn1r21 (vomeronasal 1 receptor 21): enables, IBA; ISS PMID:11802169
- Vmn1r230 (vomeronasal 1 receptor 230): enables, IBA; ISS PMID:11802169
- Mup11 (major urinary protein 11): enables, IDA PMID:25279835; ISS
- Vmn1r5 (vomeronasal 1 receptor 5): enables, ISS PMID:11802169
- Vmn1r19 (vomeronasal 1 receptor 19): enables, IBA; ISS PMID:11802169
- Vmn1r84 (vomeronasal 1 receptor 84): enables, IBA; ISS PMID:11802169
- Vmn1r235 (vomeronasal 1 receptor 235): enables, IBA; ISS PMID:11802169
- Vmn1r28 (vomeronasal 1 receptor 28): enables, IBA; ISS PMID:11802169
- Vmn1r78 (vomeronasal 1 receptor 78): enables, IBA; ISS PMID:11802169
- Vmn1r213 (vomeronasal 1 receptor 213): enables, IBA; ISS PMID:11802169
- Vmn1r35 (vomeronasal 1 receptor 35): enables, IBA; ISS PMID:11802169
- Vmn1r67 (vomeronasal 1 receptor 67): enables, IBA; ISS PMID:11802169
- Vmn1r215 (vomeronasal 1 receptor 215): enables, IBA; ISS PMID:11802169
- Vmn1r17 (vomeronasal 1 receptor 17): enables, IBA; ISS PMID:11802169
- Vmn1r211 (vomeronasal 1 receptor 211): enables, IBA; ISS PMID:11802169
- Vmn1r206 (vomeronasal 1 receptor 206): enables, IBA; ISS PMID:11802169
- Vmn1r217 (vomeronasal 1 receptor 217): enables, IBA; ISS PMID:11802169
- Vmn1r222 (vomeronasal 1 receptor 222): enables, IBA; ISS PMID:11802169
- Vmn1r231 (vomeronasal 1 receptor 231): enables, IBA; ISS PMID:11802169
- Vmn1r27 (vomeronasal 1 receptor 27): enables, IBA; ISS PMID:11802169
- Vmn1r237 (vomeronasal 1 receptor 237): enables, IBA; ISS PMID:11802169
- Vmn1r70 (vomeronasal 1 receptor 70): enables, IBA; ISS PMID:11802169
- Vmn1r225 (vomeronasal 1 receptor 225): enables, IBA; ISS PMID:11802169
- Vmn1r30 (vomeronasal 1 receptor 30): enables, IBA; ISS PMID:11802169
- Vmn1r75 (vomeronasal 1 receptor 75): enables, IBA; ISS PMID:11802169
- Vmn1r198 (vomeronasal 1 receptor 198): enables, IBA; ISS PMID:11802169
- Vmn1r218 (vomeronasal 1 receptor 218): enables, IBA; ISS PMID:11802169
- Vmn1r191 (vomeronasal 1 receptor 191): enables, IBA; ISS PMID:11802169
- Vmn1r26 (vomeronasal 1 receptor 26): enables, IBA; ISS PMID:11802169
- Vmn1r23 (vomeronasal 1 receptor 23): enables, IBA; ISS PMID:11802169
- Vmn1r73 (vomeronasal 1 receptor 73): enables, IBA; ISS PMID:11802169
- Vmn1r195 (vomeronasal 1 receptor 195): enables, IBA; ISS PMID:11802169
- Vmn1r87 (vomeronasal 1 receptor 87): enables, IBA; ISS PMID:11802169
- Vmn1r18 (vomeronasal 1 receptor 18): enables, IBA; ISS PMID:11802169
- Vmn1r219 (vomeronasal 1 receptor 219): enables, IBA; ISS PMID:11802169
- Vmn1r201 (vomeronasal 1 receptor 201): enables, IBA; ISS PMID:11802169
- Vmn1r233 (vomeronasal 1 receptor 233): enables, IBA; ISS PMID:11802169
- Vmn1r236 (vomeronasal 1 receptor 236): enables, ISS PMID:11802169
- Vmn1r6 (vomeronasal 1 receptor 6): enables, IBA; ISS PMID:11802169
- Vmn1r74 (vomeronasal 1 receptor 74): enables, IBA; ISS PMID:11802169
- Vmn1r36 (vomeronasal 1 receptor 36): enables, IBA; ISS PMID:11802169
- Vmn1r4 (vomeronasal 1 receptor 4): enables, IBA; ISS PMID:11802169
- Vmn1r202 (vomeronasal 1 receptor 202): enables, IBA; ISS PMID:11802169
- Vmn1r214 (vomeronasal 1 receptor 214): enables, IBA; ISS PMID:11802169
- Vmn1r24 (vomeronasal 1 receptor 24): enables, IBA; ISS PMID:11802169
- Vmn1r33 (vomeronasal 1 receptor 33): enables, IBA; ISS PMID:11802169
- Mup20 (major urinary protein 20): enables, IDA (occurs in urine) PMID:15934926; IDA PMID:25279835
- Vmn1r66 (vomeronasal 1 receptor 66): enables, ISS PMID:11802169
- Vmn1r210 (vomeronasal 1 receptor 210): enables, IBA; ISS PMID:11802169
- Vmn1r234 (vomeronasal 1 receptor 234): enables, IBA; ISS PMID:11802169
- Vmn1r80 (vomeronasal 1 receptor 80): enables, IBA; ISS PMID:11802169
- Vmn1r203 (vomeronasal 1 receptor 203): enables, IBA; ISS PMID:11802169
- Vmn1r193 (vomeronasal 1 receptor 193): enables, IBA; ISS PMID:11802169
- Vmn1r196 (vomeronasal 1 receptor 196): enables, IBA; ISS PMID:11802169
- Vmn1r212 (vomeronasal 1 receptor 212): enables, IBA; ISS PMID:11802169
- Vmn1r229 (vomeronasal 1 receptor 229): enables, IBA; ISS PMID:11802169
- Vmn1r81 (vomeronasal 1 receptor 81): enables, IBA; ISS PMID:11802169
- Vmn1r89 (vomeronasal 1 receptor 89): enables, IBA; ISS PMID:11802169
- Vmn1r232 (vomeronasal 1 receptor 232): enables, ISS PMID:11802169
- Vmn1r82 (vomeronasal 1 receptor 82): enables, IBA; ISS PMID:11802169
- Vmn1r83 (vomeronasal 1 receptor 83): enables, IBA; ISS PMID:11802169
- Vmn1r22 (vomeronasal 1 receptor 22): enables, IBA; ISS PMID:11802169
- Vmn1r226 (vomeronasal 1 receptor 226): enables, IBA; ISS PMID:11802169

Genes annotated directly: enables, ISS (4):
- Mup4 (major urinary protein 4)
- Mup2 (major urinary protein 2)
- Mup3 (major urinary protein 3)
- Mup5 (major urinary protein 5)

Genes annotated directly: enables, IBA (100):
Vmn1r118 Vmn1r64 Vmn1r69 Vmn1r61 Vmn1r120 Vmn1r174 Vmn1r94 Vmn1r103 Vmn1r57 Vmn1r90 Vmn1r159 Vmn1r88 Vmn1r86 Vmn1r2 Vmn1r47 Vmn1r52 Vmn1r194 Vmn1r20 Vmn1r177 Vmn1r44 Vmn1r31 Vmn1r121 Vmn1r34 Vmn1r115 Vmn1r10
Vmn1r127 Vmn1r123 Vmn1r116 Vmn1r85 Vmn1r124 Vmn1r71 Vmn1r169 Vmn1r117 Vmn1r204 Vmn1r60 Vmn1r29 Vmn1r68 Vmn1r46 Vmn1r25 Vmn1r1 Vmn1r209 Vmn1r151 Vmn1r49 Vmn1r41 Vmn1r14 Vmn1r128 Vmn1r13 Vmn1r45 Vmn1r55 Vmn1r91
Vmn1r43 Vmn1r176 Vmn1r170 Vmn1r173 Vmn1r39 Vmn1r62 Vmn1r175 Vmn1r58 Vmn1r40 Vmn1r51 Vmn1r125 Vmn1r129 Vmn1r48 Vmn1r114 Vmn1r104 Vmn1r54 Vmn1r223 Vmn1r142 Vmn1r50 Vmn1r257 Vmn1r149 Vmn1r119 Vmn1r178 Vmn1r157 Vmn1r53
Vmn1r168 Vmn1r183 V1ra8 Vmn1r72 Vmn1r167 Vmn1r179 Vmn1r221 Vmn1r122 Vmn1r158 Vmn1r152 Vmn1r126 Vmn1r112 Vmn1r42 Vmn1r3 Vmn1r184 Vmn1r207 Vmn1r59 Vmn1r101 Vmn1r160 Vmn1r113 Vmn1r238 Vmn1r12 Vmn1r224 Vmn1r77 Vmn1r79

Identifier: GO:0005550
Parent terms: is a odorant binding
